guanabenz
Homo sapiens, Probes & Drugs

Targets (30):
- ADRA1A (adrenoceptor alpha 1A): biochemical pActivity 6.35
- ADRA1B (adrenoceptor alpha 1B): biochemical pActivity 6.0
- ADRA1D (adrenoceptor alpha 1D): biochemical pActivity 6.35
- ADRA2A (adrenoceptor alpha 2A): agonist; biochemical pActivity 8.77; drug target
- ADRA2B (adrenoceptor alpha 2B): agonist; biochemical pActivity 8.77; drug target
- ADRA2C (adrenoceptor alpha 2C): agonist; biochemical pActivity 8.77; drug target
- CHRM1 (cholinergic receptor muscarinic 1): biochemical pActivity 5.6; cellular pActivity 4.87
- CYP1A2 (cytochrome P450 family 1 subfamily A member 2): biochemical pActivity 5.4
- CYP2D6 (cytochrome P450 family 2 subfamily D member 6 (gene/pseudogene)): biochemical pActivity 4.8
- DRD1 (dopamine receptor D1): biochemical pActivity 5.1
- DRD3 (dopamine receptor D3): biochemical pActivity 4.98
- FFP: biochemical pActivity 4.0
- HIF1A (hypoxia inducible factor 1 subunit alpha): biochemical pActivity 4.9
- HTR1A (5-hydroxytryptamine receptor 1A): biochemical pActivity 6.22; cellular pActivity 5.8
- HTR2A (5-hydroxytryptamine receptor 2A): cellular pActivity 6.68
- HTR2B (5-hydroxytryptamine receptor 2B): cellular pActivity 7.11
- HTR2C (5-hydroxytryptamine receptor 2C): cellular pActivity 6.83
- LMNA (lamin A/C): biochemical pActivity 6.45
- MAOA (monoamine oxidase A): biochemical pActivity 5.49; cellular pActivity 5.75
- MTOR (mechanistic target of rapamycin kinase): cellular pActivity 5.68
- NISCH (nischarin): biochemical pActivity 7.46
- NPSR1 (neuropeptide S receptor 1): biochemical pActivity 5.5
- OPRM1 (opioid receptor mu 1): biochemical pActivity 5.29
- SLC22A1 (solute carrier family 22 member 1): cellular pActivity 5.31
- SLC6A2 (solute carrier family 6 member 2): biochemical pActivity 5.05
- SLC6A3 (solute carrier family 6 member 3): biochemical pActivity 4.89
- SLC6A4 (solute carrier family 6 member 4): biochemical pActivity 4.84
- TAAR1 (trace amine associated receptor 1): cellular pActivity 6.49
- TBXA2R (thromboxane A2 receptor): cellular pActivity 4.65
- TSHR (thyroid stimulating hormone receptor): biochemical pActivity 4.6
